Organism: Caenorhabditis elegans
Source: Gene Ontology annotations
Aspect: cellular component
Evidence codes: IPI physical interaction

Genes annotated directly (3):
- ipla-1 (Intracellular phospholipase A1): part of, IPI with ipla-1 PMID:23007400
- saps-1: part of, IPI PMID:20040490
- pph-6: part of, IPI PMID:20040490

Further genes annotated to more specific terms (30):
CC8.2 cdc-37 cmd-1 cnb-1 cnep-1 F43B10.1 F46C5.6 F47B8.3 fem-1 fem-2 fem-3 H18N23.2 hsp-90 let-92 mtm-6 mtm-9 nepr-1 paa-1 ppfr-2 pph-5 pptr-1 pptr-2 rsa-1 rsa-2 smk-1
spd-5 sur-6 T22D1.5 tax-6 Y71H2AM.20

GO term: phosphatase complex
A protein complex which is capable of phosphatase activity.
Identifier: GO:1903293
Parent terms: is a catalytic complex
Child terms with annotated genes: protein serine/threonine phosphatase complex (28); phosphatidylinositol phosphate phosphatase complex (2)
